POU3F2 (POU class 3 homeobox 2)
Homo sapiens, RegNetwork

Targets (1315):
A2M, AARS2, ABCA12, ABCA13, ABCD2, ABHD15, ABI3BP, ABRAXAS2, ABTB3, ACP3, ACSF3, ACSS2, ACTB, ACTBL2, ACVR1, ADAMTS6, ADD3, ADGRB2, ADGRG7, ADGRL2, ADIPOR1, ADNP, AFF1, AGBL1, AGPAT4,
AKAP3, AKIRIN1, ALK, ALKBH8, ALX3, AMER1, AMOT, ANGPT1, ANGPTL8, ANKRD13B, ANKS1B, ANO7, ANP32AP1, AP4B1-AS1, APPBP2, AQP9, AR, ARHGAP21, ARHGAP33, ARHGEF18, ARID2, ARID5B, ARIH2OS, ARPP19, ARPP21,
ARRDC5, ARX, ASAH2, ASAP2, ASB18, ASCL3, ASH1L, ASPA, ASPHD2, ASXL1, ATAD1, ATF2, ATF3, ATF7, ATP13A4, ATP2A2, ATP2B1, ATP2B4, ATP2C1, ATP5MC1, ATP5MF, ATP5MF-PTCD1, ATP6V0C, ATPAF1, AVEN,
AVP, B3GALT1, B3GAT1, BACC1, BANCR, BANK1, BBS10, BCL2L11, BCL6, BCL9, BCL9L, BCLAF3, BCOR, BCORP1, BDNF, BEND3, BEX3, BHLHA15, BHLHE40-AS1, BHLHE41, BMP2, BMP6, BMX, BPIFA2, BRD8,
BRF1, BSCL2, BSPRY, BST2, BUB3, C10orf120, C11orf21, C12orf57, C17orf58, C1QL4, C1QTNF1-AS1, C21orf91-OT1, C3orf85, C6orf136, C7, CABLES2, CACFD1, CACNA1G, CACNA1G-AS1, CACNA2D3-AS1, CADM1, CALB2, CALCR, CASC8, CASKIN1,
CASKIN2, CBFA2T2, CBFA2T3, CCDC107, CCDC148-AS1, CCDC159, CCDC17, CCDC184, CCDC89, CCL4L1, CCL4L2, CCN1, CD36, CD84, CDC20, CDCA2, CDH13, CDH2, CDH8, CDK14, CDK2, CDKAL1, CDKN1C, CELF1, CELF2,
CELF6, CEP83-DT, CHCHD7, CHD3, CHD8, CHL1, CHML, CHMP1B, CHMP2A, CHMP4C, CHN1, CHRNA9, CIAO2A, CITED2, CLDN1, CLDN10, CLK4, CLP1, CLRN1-AS1, CMSS1, CNGB1, CNTN3, CNTNAP1, CNTROB, COL11A1,
COL25A1, COL4A5, COL6A6, COL9A1, COL9A3, COLCA1, COQ3, COX11, COX15, COXFA4L2, CPA4, CPED1, CPM, CPNE1, CPO, CPSF4L, CPSF7, CRAT, CRBN, CRCT1, CREB3, CREB5, CREBBP, CREM, CRHBP,
CRIPTO3, CRYZL1, CSF3, CSGALNACT1, CSTL1, CTAGE4, CTNNB1, CUL4B, CUX2, CXCR3, CXCR6, CXXC4, CYP24A1, CYP2U1, CYP4B1, DAAM1, DAAM2, DACT3-AS1, DAD1, DAXX, DBX1, DCAF17, DCHS1, DCLRE1B, DCTN3,
DCX, DDAH1, DDC, DDX52, DDX56, DENND2A, DHX35, DIAPH3, DICER1, DIO2, DKFZP586I1420, DLC1, DLG1-AS1, DLG2, DLGAP1, DLGAP1-AS5, DLGAP3, DLL1, DLL4, DLX1, DLX3, DLX6, DMAC2, DMD, DNMT3A,
DOK3, DPH2, DPH7, DPYSL2, DPYSL3, DR1, DRC2, DRC9, DUS2, DUSP19, DYNC1LI2, DYNLT4, DYRK4, E2F3, EAF2, EBF2, EBF3, ECHDC1, EDA2R, EDC4, EEIG2, EFCAB3, EGFLAM, EGLN2, EGR4,
EHF, EIF2AK3, EIF2B4, EIF4E3, ELAPOR2, ELAVL4, ELF1, ELFN1, ELMO1, EMBP1, EME1, EMILIN3, EP300, EPB41L4A-DT, EPC1, EPHA6, EPHA7, EPN1, ERLIN1, ERMN, ERVMER34-1, ESRRA, ESRRG, EVI5L, EVX1,
EVX2, EXD1, EYA1, F2RL1, FAABTP, FABP7, FAF1, FAM117B, FAM20A, FAM237A, FAM53B, FBXO32, FCN3, FERD3L, FGD6, FGF1, FGF10, FGF20, FGFR2, FGFR4, FIBCD1, FICD, FIZ1, FKRP, FLT1,
FOXA1, FOXN3, FOXP1, FOXP2, FRMD5, FSHR, FTCDNL1, FTMT, FZD10-AS1, FZR1, GAB2, GABRA1, GABRA5, GABRG1, GADD45A, GADD45G, GALNT1, GALNT3, GANAB, GAP43, GAST, GBX2, GDE1, GDF10, GDNF,
GDPD4, GFI1, GFM2, GFY, GLB1L, GLRB, GNGT2, GNRH1, GOLPH3L, GON7, GPC6-AS2, GPM6A, GPM6B, GPR139, GPR151, GPR19, GPR34, GPR39, GRAMD4, GREM2, GRIA2, GRID1-AS1, GRIN3A, GRM5, GRPR,
GRSF1, GSC, GSEC, GSN, GSX1, GTF2B, GTF2H1, GUCA1A, H1-1, H2AC14, H2AC18, H2AC19, H2AC20, H2AC6, H2BC1, H2BC12, H2BC14, H2BC18, H2BC21, H2BC26, H2BC3, H2BC4, H2BC5, H2BP1, H3-3B,
H3C14, H3C15, H3C3, HABP2, HCN1, HELZ2, HEPACAM, HHIP-AS1, HHLA1, HIF1A, HIF1A-AS2, HIVEP1, HMGA1, HMX3, HNF1B, HNF4A, HOGA1, HOOK1, HORMAD2, HOXA-AS3, HOXA1, HOXA10, HOXA10-HOXA9, HOXA11, HOXA13,
HOXB1, HOXB2, HOXB5, HOXB7, HOXC12, HOXC4, HOXC5, HOXC6, HOXC8, HOXD-AS2, HOXD9, HPCAL4, HPN, HPS5, HRCT1, HRH1, HS3ST3B1, HS3ST5, HS6ST2, HS6ST2-AS1, HSD3B7, HSFX1, HSFX2, HTR4, HTR6,
HYCC2, ICAM4, ICAM5, IFNAR1, IFNG, IFT81, IGDCC3, IGF1, IGFBP2, IL10, IL1A, IL1RAPL1, IL23A, IL31RA, ILDR2, IMMT, ING1, INSM2, INTS12, INTS6, INTU, IPO9, IQCJ, IQCJ-SCHIP1, IRAK1,
IRS2, IRX4, IRX5, ITGA11, ITPR3, ITSN1, JADE2, JAKMIP1, JCHAIN, JMJD1C, JMJD7, JMJD7-PLA2G4B, JPT2, JUN-DT, KALRN, KANSL1L, KBTBD11, KCNA10, KCNAB2, KCNE3, KCNIP4, KCNJ11, KCNK2, KCNK9, KCNMB2,
KCNN3, KCNQ1DN, KCNT2, KCTD1, KCTD12, KDM3A, KIAA0319L, KIRREL3-AS3, KLF12, KLHL1, KLHL13, KLLN, KMT2E-AS1, KNCN, KRT23, KRT25, KRT26, KRT28, KRT32, KRT76, KRT81, KRT84, KRT8P41, KRTAP13-2, KRTAP3-1,
LASP1NB, LCE5A, LDB2, LDOC1, LEF1, LGR4, LHX6, LHX8, LIG4, LIN7A, LINC00158, LINC00222, LINC00398, LINC00457, LINC00466, LINC00473, LINC00523, LINC00607, LINC00608, LINC00641, LINC00692, LINC00693, LINC00930, LINC00967, LINC00971,
LINC00977, LINC01019, LINC01102, LINC01116, LINC01124, LINC01142, LINC01164, LINC01299, LINC02026, LINC02092, LINC02153, LINC02210, LINC02232, LINC02433, LINC02898, LIPG, LIPI, LMAN1, LMBRD2, LMNA, LMO1, LMO3, LNX1, LOC100128770, LOC100130331,
LOC100132078, LOC100144595, LOC100240735, LOC100505622, LOC100506368, LOC100506474, LOC100506585, LOC145845, LOC256880, LOC642366, LOC646999, LOC652276, LOH12CR2, LONRF1, LOXL4, LPL, LRCH4, LRFN5, LRP4, LRRC4C, LRRC66, LRRC72, LRRIQ1, LRRTM3, LRRTM4,
LRTM1, LRTM2, LSM3, LUM, LY75, LY75-CD302, LYPD5, LYPLA2, LYRM9, MAB21L1, MAB21L2, MACROH2A2, MAEL, MAF, MAGEL2, MAN1A1, MANF, MAP2, MAP2K1, MAP2K4P1, MAP2K6, MAPK14, MARF1, MARK1, MAST4,
MATCAP2, MAX, MBD3L1, MBNL1, MBNL1-AS1, MCOLN1, MCTP2, MCTS1, MDGA2, MDM2, MEA1, MECOM, MEF2C, MEF2D, MEIOB, METTL6, MFAP3L, MFSD11, MGAM, MGAT4C, MGC12916, MGST1, MICALL2, MID1, MID1IP1,
MID2, MINPP1, MIR101-1, MIR106A, MIR1207, MIR124-3, MIR1244-1, MIR1244-2, MIR1244-3, MIR125B2, MIR1275, MIR129-2, MIR135A2, MIR1538, MIR154, MIR17, MIR17HG, MIR18A, MIR18B, MIR194-1, MIR196A2, MIR19A, MIR19B1, MIR19B2, MIR205,
MIR20A, MIR20B, MIR210, MIR210HG, MIR215, MIR216A, MIR221, MIR222, MIR2276, MIR2277, MIR2681, MIR29A, MIR29B1, MIR301A, MIR3117, MIR3158-1, MIR3158-2, MIR3185, MIR3186, MIR3188, MIR32, MIR323B, MIR363, MIR3666, MIR3671,
MIR3682, MIR374C, MIR3911, MIR3917, MIR3926-2, MIR3976, MIR4315-1, MIR4315-2, MIR4420, MIR4466, MIR4503, MIR4530, MIR4540, MIR4666A, MIR4668, MIR4677, MIR4721, MIR4753, MIR4757, MIR4768, MIR4779, MIR4803, MIR485, MIR496, MIR5006,
MIR548AA1, MIR548AI, MIR548AS, MIR548AV, MIR548F2, MIR548F3, MIR548G, MIR548H4, MIR548Y, MIR5579, MIR5584, MIR568, MIR580, MIR586, MIR590, MIR591, MIR602, MIR630, MIR718, MIR759, MIR766, MIR9-1HG, MIR9-2, MIR9-2HG, MIR9-3HG,
MIR92A1, MIR92A2, MIR933, MIR99A, MIRLET7C, MITF, MMD, MORC2, MPZL3, MROCKI, MRPL42P5, MRPL57, MRPS23, MSGN1, MSMO1, MSMP, MSRA, MSS51, MSTN, MTBP, MTUS1, MYADML, MYCL, MYF5, MYO18A,
MYO1C, MYO3B, MYO6, MYORG, MYT1L, NAA10, NAA15, NAALAD2, NAB1, NABP2, NADK2, NAV1, NAV2-AS5, NBAT1, NBR1, NBR2, NDFIP1, NDUFB3, NDUFS1, NEBL-AS1, NEDD4, NEFL, NEK10, NELL2, NEUROD1,
NEUROD2, NEUROD6, NEUROG1, NEUROG2, NFIA, NFIB, NFYA, NHSL1, NHSL2, NIT1, NKX1-2, NKX2-1, NKX2-5, NKX6-1, NLGN3, NME6, NMNAT2, NMNAT3, NNAT, NONO, NPY4R, NR2C1, NR6A1, NRARP, NRAS,
NRDC, NREP, NRON, NRP1, NRXN1, NRXN3, NTF3, NTM, NTMT2, NTNG1, NTNG2, NTRK3, NUP107, NUP93, OLFM4, OLIG3, OMG, OPN5, OR10A3, OR13C8, OR1J1, OR1L4, OR2A14, OR2A5, OR2F1,
OR2K2, OR4C15, OR4D2, OR5B21, OR5C1, OR5H1, OR5H14, OR5H2, OR5H6, OR6C3, OR6P1, OR6Y1, OR8B3, OR8H1, OR8S1, OR9G1, OR9G9, OR9K2, OTC, OTOGL, OTP, OTX1, OTX2-AS1, OVCH1, OVOL2,
OXT, P2RY13, PAN2, PARP11, PATZ1, PAX3, PAX6, PBX3, PCARE, PCDH8, PCDHB15, PCDHB19P, PCDHB3, PCDHB4, PCDHGA3, PCGF5, PCOTH, PCYT1B, PDCD4-AS1, PDE1A, PDE4D, PDE4DIP, PDE5A, PDF, PDZRN3,
PEF1, PEG3, PEX5L, PFKFB2, PGM3, PHACTR2, PHACTR2-AS1, PHC1, PHF21A, PHF3, PHF6, PHKA1, PHOX2B, PHTF1, PI4KA, PI4KAP1, PIGX, PIK3R1, PIM1, PIMREG, PIPSL, PKD1L1, PKIA, PLA2G2D, PLA2G4D,
PLAC1, PLEKHA5, PLEKHS1, PLPPR5, PLS1, PLSCR5, PLXDC2, PNMA1, PNPLA3, POF1B, POLM, POU2F3, POU3F1, POU3F2, POU3F4, POU4F1, POU4F2, POU6F1, POU6F2-AS1, PPFIA2, PPFIBP2, PPOX, PPP1R13B, PPP1R15B, PPP1R1B,
PPP1R1C, PPP2R3A, PPP2R5E, PPP4R1L, PPP4R3C, PPP5D1P, PQBP1, PRAC1, PRDM1, PRDM10, PRDM10-DT, PRDM13, PREPL, PRICKLE1, PRICKLE2, PRL, PRMT2IP, PRMT5, PRPF19, PRR32, PRR34-AS1, PRRC2A, PRRX1, PRSS53, PRUNE1,
PSMB8, PSMD2, PTCH1, PTGER2, PTPN6, PTPRCAP, PTPRD, PTPRO, PTRH2, PUM2, QSOX1, QTMAN, RAB30-DT, RAB34, RAD1, RALGPS1, RANBP3L, RANBP9, RAP1GAP, RAP2C, RAPH1, RARG, RASGEF1B, RAX, RBFOX2,
RBM28, RC3H2, REEP3, RELT, REM2, RFX4, RFX7, RHOB, RILP, RIMS2, RMRP, RMST, RNASE2, RNASEK, RNASEK-C17orf49, RNF11, RNF145, RNF208, RNF44, RNU12, RNU6-16P, RNU6-33P, RNU6-34P, RNU6-48P, RNU6-78P,
RPGRIP1L, RPL36AL, RPLP0P2, RPS15, RPS16P5, RPS17, RPSAP52, RRAS, RTL3, RTN1, RWDD3, RXFP2, SACK1F, SALL3, SAMD10, SAMD4A, SAMD5, SAPCD2, SASH1, SATB1, SAXO6, SCAF1, SCARNA23, SCARNA5, SCD,
SCGN, SCML1, SCUBE3, SEC13, SEMA3B, SEMA3E, SEMA6A, SEMA6D, SERGEF, SERHL2, SERPINA9, SERPINE1, SESN3, SETBP1, SETD1B, SFRP2, SGIP1, SGSM2, SH3GL3, SH3KBP1, SH3RF2, SHB, SHC3, SHROOM4, SIX1,
SKA1, SKOR1, SLAIN1, SLAMF6, SLC10A2, SLC10A5, SLC22A23, SLC24A2, SLC25A12, SLC25A51, SLC26A6, SLC26A9, SLC27A2, SLC30A1, SLC39A13, SLC4A10, SLC5A1, SLX4IP, SMAD2, SMAD3, SMAD5, SMCR8, SMG1P2, SMIM45, SNAI3,
SNCA-AS1, SNHG16, SNORA14B, SNORA36C, SNORA38, SNORA53, SNORA70C, SNORA71C, SNORA71D, SNORD1C, SNORD62A, SNORD62B, SNORD97, SNTB2, SOCS1, SOCS2, SOCS7, SORBS2, SOX10, SOX11, SOX14, SOX21, SOX3, SOX4, SOX6,
SOX7, SOX8, SP6, SPAAR, SPANXD, SPATA7, SPECC1, SPG11, SPINK5, SPNS3, SPRED2, SPRY4, SPRYD3, SPTBN1, SRCIN1, SRGAP2, SRM, SSH2, ST13P4, ST3GAL2, ST6GALNAC5, STAC3, STEAP2, STK3, STK33,
STMN1, STOML2, STRIP2, SUGP2, SUPT16H, SUPT4H1, SYNE2, SYNE4, SYNPO, SYNPR, TAAR6, TAF6, TARBP2, TAS2R40, TAS2R60, TBP, TBR1, TBX22, TBX6, TCF4, TCF7, TECTB, TENT5A, TERB1, TEX26,
TEX41, TFAP2A-AS1, TFAP2B, TFAP2C, TGFB2-AS1, THOC6, THTPA, TIMM8A, TLR3, TMCC1, TMCC2, TMED10, TMEM100, TMEM115, TMEM127, TMEM131, TMEM151B, TMEM168, TMEM170B, TMEM198B, TMEM200A, TMEM207, TMEM245, TMEM59, TNFAIP1,
TNFAIP8, TNFRSF8, TNFSF11, TNIK, TOMM20, TOMM6, TOP1, TOP1MT, TOR4A, TOX2, TP53INP2, TP63, TPBG, TPM2, TPT1-AS1, TRAF3IP2, TRAK1, TRAPPC2, TRHDE, TRIM3, TRIM40, TRIM67, TRMT112, TRMT9B, TRPC5OS,
TRPV4, TSC22D3, TSHR, TSLIG3A, TSPAN13, TSPAN6, TSPOAP1-AS1, TTC14, TTC21B-AS1, TTC36, TTC3P1, TTF2, TTLL11, TUBA1A, TUBA4B, TUBB3, TUG1, TVP23A, TXNDC16, TYRP1, UBE2E3, UBL3, UBL4B, UBQLN4, UBQLNL,
UNC13D, UNC5C, UPF3B, UQCRFS1, USP2-AS1, USP39, UTP11, UTRN, VAMP3, VAX1, VCL, VGF, VPREB3, VPS45, VSNL1, VWC2L-IT1, WBP11P1, WDFY3, WDFY3-AS2, WDR27, WDR44, WHRN, WIPF1, WNT2B, WRN,
WWC2-AS2, WWTR1, XXYLT1, YDJC, YEATS2, YPEL3, ZBED5-AS1, ZBTB20, ZC3HAV1, ZC3HC1, ZCCHC12, ZDHHC23, ZEB2, ZFAND6, ZFC3H1, ZFHX2, ZFHX3, ZFHX4-AS1, ZFP36L2, ZFPM2, ZIC3, ZMIZ2, ZMYND10, ZNF277, ZNF385A,
ZNF385B, ZNF428, ZNF507, ZNF512, ZNF536, ZNF638, ZNF70, ZNF703, ZNRF2, ZNRF3-AS1, ZPBP, ZRANB1, ZRANB2-DT, ZSWIM6, ZSWIM7
